Organism: Homo sapiens
Source: Probes & Drugs

Targets (5):
- DRD5 (dopamine receptor D5): biochemical pActivity 5.1
- DRD4 (dopamine receptor D4): biochemical pActivity 5.1
- DRD2 (dopamine receptor D2): biochemical pActivity 5.1
- DRD3 (dopamine receptor D3): biochemical pActivity 5.1
- DRD1 (dopamine receptor D1): biochemical pActivity 5.1

Compound: IPROZILAMINE
